# B-lymphoblastic leukemia/lymphoma

Organism: Xenopus tropicalis
Source: Alliance of Genome Resources disease annotations
Evidence codes: IEA electronic annotation

A B-cell acute lymphoblastic leukemia that is characterized by the presence of too many B-cell lymphoblasts in the blood and bone marrow.

Associated genes (59):
- abcg2 (ATP binding cassette subfamily G member 2 (Junior blood group)): implicated via orthology, IEA based on ABCG2 (Hsa)
- abl1 (ABL proto-oncogene 1, non-receptor tyrosine kinase): implicated via orthology, IEA based on ABL1 (Hsa)
- aicda (activation-induced cytidine deaminase): marker via orthology, IEA based on AICDA (Hsa)
- akr1c2 (aldo-keto reductase family 1, member C2): implicated via orthology, IEA based on AKR1C3 (Hsa)
- akr1c3 (aldo-keto reductase family 1, member C3): implicated via orthology, IEA based on AKR1C3 (Hsa)
- akr1c4 (aldo-keto reductase family 1, member C4): implicated via orthology, IEA based on AKR1C3 (Hsa)
- apoe (apolipoprotein E): implicated via orthology, IEA based on APOE (Hsa)
- bcl11a (BCL11A, BAF complex component): implicated via orthology, IEA based on BCL11A (Hsa)
- bcl2 (B-cell CLL/lymphoma 2): implicated via orthology, IEA based on BCL2 (Hsa)
- brd2 (bromodomain containing 2): implicated via orthology, IEA based on BRD2 (Hsa)
- btk (Bruton tyrosine kinase): implicated via orthology, IEA based on BTK (Hsa)
- cbl (Cbl proto-oncogene, E3 ubiquitin protein ligase): marker via orthology, IEA based on CBL (Hsa) | implicated via orthology, IEA based on CBL (Hsa)
- ccdc50 (coiled-coil domain containing 50): implicated via orthology, IEA based on CCDC50 (Hsa)
- cd40 (CD40 molecule, TNF receptor superfamily member 5): implicated via orthology, IEA based on CD40 (Hsa)
- cd40lg (CD40 ligand (TNF superfamily, member 5, hyper-IgM syndrome)): implicated via orthology, IEA based on CD40LG (Hsa)
- cd79b (CD79b molecule): marker via orthology, IEA based on CD79B (Hsa)
- cd86 (T-lymphocyte activation antigen CD86): marker via orthology, IEA based on CD86 (Hsa)
- cdkn2b (cyclin-dependent kinase inhibitor 2B): implicated via orthology, IEA based on CDKN2A (Hsa)
- ctla4 (cytotoxic T-lymphocyte associated protein 4): marker via orthology, IEA based on CTLA4 (Hsa)
- cyp3a4 (cytochrome P450 family 3 subfamily A member 4, gene 1): implicated via orthology, IEA based on CYP3A5 (Hsa)
- cyp3a4.2 (cytochrome P450 family 3 subfamily A member 4, gene 2): implicated via orthology, IEA based on CYP3A5 (Hsa)
- cyp3a5 (cytochrome P450 family 3 subfamily A member 5): implicated via orthology, IEA based on CYP3A5 (Hsa)
- dkc1 (dyskeratosis congenita 1, dyskerin): marker via orthology, IEA based on DKC1 (Hsa)
- ercc2 (excision repair cross-complementation group 2): implicated via orthology, IEA based on ERCC2 (Hsa)
- f13a1 (coagulation factor XIII, A1 polypeptide): marker via orthology, IEA based on F13A1 (Hsa)
- f3 (coagulation factor III (thromboplastin, tissue factor)): implicated via orthology, IEA based on F3 (Hsa)
- fas (Fas cell surface death receptor): marker via orthology, IEA based on FAS (Hsa)
- flt3 (fms related tyrosine kinase 3): marker via orthology, IEA based on FLT3 (Hsa)
- ifng (interferon gamma): implicated via orthology, IEA based on IFNG (Hsa)
- ikzf1 (IKAROS family zinc finger 1): implicated via orthology, IEA based on IKZF1 (Hsa)
- il10 (interleukin 10): implicated via orthology, IEA based on IL10 (Hsa) | marker via orthology, IEA based on IL10 (Hsa)
- il1b (interleukin 1 beta): marker via orthology, IEA based on IL1B (Hsa) | implicated via orthology, IEA based on IL1B (Hsa)
- il6 (interleukin 6): marker via orthology, IEA based on IL6 (Hsa)
- irf4 (interferon regulatory factor 4): marker via orthology, IEA based on IRF4 (Hsa)
- LOC100487054 (cytochrome P450 3A29): implicated via orthology, IEA based on CYP3A5 (Hsa)
- LOC100487846 (cytochrome P450 3A8): implicated via orthology, IEA based on CYP3A5 (Hsa)
- LOC100494522 (aldo-keto reductase family 1 member C1 homolog): implicated via orthology, IEA based on AKR1C3 (Hsa)
- LOC100494743 (intercellular adhesion molecule 5): marker via orthology, IEA based on ICAM1 (Hsa)
- LOC100494903 (intercellular adhesion molecule 5): marker via orthology, IEA based on ICAM1 (Hsa)
- LOC100497748 (thrombomodulin): marker via orthology, IEA based on THBD (Hsa)
- LOC101733893 (prostaglandin-E(2) 9-reductase-like): implicated via orthology, IEA based on AKR1C3 (Hsa)
- LOC105946938 (interleukin-1 beta-like): implicated via orthology, IEA based on IL1B (Hsa) | marker via orthology, IEA based on IL1B (Hsa)
- LOC116406435 (aldo-keto reductase family 1 member C15-like): implicated via orthology, IEA based on AKR1C3 (Hsa)
- LOC116406858 (high affinity immunoglobulin gamma Fc receptor I-like): implicated via orthology, IEA based on FCGR3A (Hsa)
- LOC116406860 (Fc receptor-like protein 3): implicated via orthology, IEA based on FCGR3A (Hsa)
- LOC116409681 (aldo-keto reductase family 1 member C15-like): implicated via orthology, IEA based on AKR1C3 (Hsa)
- LOC734139 (novel aldo-keto reductase family 1 c (akr1c) protein): implicated via orthology, IEA based on AKR1C3 (Hsa)
- ms4a1 (membrane spanning 4-domains A1): implicated via orthology, IEA based on MS4A1 (Hsa)
- myb (MYB proto-oncogene, transcription factor): marker via orthology, IEA based on MYB (Hsa)
- pecam1 (platelet and endothelial cell adhesion molecule 1): marker via orthology, IEA based on PECAM1 (Hsa)
- stat5b (signal transducer and activator of transcription 5B): marker via orthology, IEA based on STAT5A (Hsa)
- tert (telomerase reverse transcriptase): marker via orthology, IEA based on TERT (Hsa)
- thbd (thrombomodulin): marker via orthology, IEA based on THBD (Hsa)
- tnf (tumor necrosis factor): marker via orthology, IEA based on TNF (Hsa)
- tnfrsf10b (tumor necrosis factor receptor superfamily member 10b): implicated via orthology, IEA based on TNFRSF10A (Hsa)
- tnfsf13 (TNF superfamily member 13): implicated via orthology, IEA based on TNFSF13 (Hsa)
- tp53 (tumor protein p53): implicated via orthology, IEA based on TP53 (Hsa)
- XB5895996 (provisional ortholog of carbonyl reductase 1): implicated via orthology, IEA based on AKR1C3 (Hsa)
- xrcc1 (X-ray repair complementing defective repair in Chinese hamster cells 1): implicated via orthology, IEA based on XRCC1 (Hsa)

Identifier: DOID:0080630
Synonyms: acute pre-B-cell leukemia; B-ALL; B-cell leukemia; B-cell leukemias; B-cell lymphocytic leukemia; B-cell lymphocytic leukemias
Parent terms: is a B-cell acute lymphoblastic leukemia; is a B-cell lymphoma
